BRAIN STEM
Homo sapiens, Enrichr library TISSUES Curated 2025

Set type: genes or proteins expressed in a tissue or cell type
Resource: https://tissues.jensenlab.org/Search

Genes (903):
SLC12A4, BOLA1, CTNNA1, SPRY2, PPM1K, GABRA6, THAP10, MSRA, TPI1, ALPL, LDAF1, TALDO1, SCG3, UBE2Q1, KCTD14, SURF4, ACHE, ZNF195, KIF25, ANO10, PCBP3, RASD1, CHRNB3, STXBP5, SLC35B1,
GPR179, CCT7, FGFR2, B4GALT5, AK9, SMDT1, PCSK6, METTL6, SDHA, ADAMTS18, SLC4A1, GRPEL2, GJA1, GABRA1, GIPC1, ITGB4, YAE1, LMBRD1, G6PC2, MCEMP1, ABHD17A, EIF1AX, CRB1, LPIN1, CKMT1A,
CLCA4, NTAQ1, OTX2, GAMT, SNRNP200, ADAM11, C2CD5, FYB1, PTPN23, TARDBP, NDUFB9, SNUPN, SAMD9, LHX1, CWC15, SCGN, ITM2B, LCN1, LACTB, CXXC1, SSH3, LSM1, SLC25A28, GADL1, OR12D2,
RAB8A, ANK2, SYT14, ANKRD42, ITM2C, SNCAIP, ZNF577, GATC, DOK6, MAP4, TIMP4, HYAL4, PTN, CATSPER3, CSE1L, NAP1L5, MYH2, TPPP3, DPY19L3, CCNY, ATIC, RALY, CSDE1, MOV10L1, ATP1A4,
PIP4P1, CARNS1, ABHD6, KTN1, PTH1R, AAK1, NCOA3, ACADVL, LRP6, CHMP2B, TARS3, BRD1, MAP3K4, POLR2L, RPL37A, SPTBN5, HIF3A, GM2A, NINL, PNMA1, ARMC8, GRIN2B, RTRAF, GABRA2, KHDC1,
FBXL17, GRIN2A, NDUFB8, ZSCAN1, GNG13, CYCS, POMC, EML2, KCNJ3, KAT7, RAD21, KCNJ5, PGK1, RNPC3, HNRNPC, CLDN9, PIGK, HDGF, RHBG, TTC8, SON, RSBN1L, LMBR1L, PCSK9, LCMT1,
CRHR1, VIPR1, RNF168, SIRT7, GBGT1, PIGP, CPLX1, GNRHR, KCNJ10, ZNF34, CEP295, PTPN12, LRRC2, MRTFB, UTS2B, KRTAP5-2, ZNF765, CDR2L, APOE, ETFB, SEZ6, SHLD1, PI16, FLRT2, GPR83,
RBM4B, HMGB1, IFITM10, SPEG, MYRFL, GALNT15, GRID2, PDCL, MLH1, SLC7A8, GALP, LLGL1, ASAH1, COPG1, COA4, PIWIL4, EXD3, DNAJC5, GCNT2, TVP23B, RHBDD2, TDRD5, RPS6KA6, PTPRZ1, TP53BP1,
INPP5J, SYPL2, UQCC1, EIF2A, GGPS1, JMY, KIF15, FBXO15, PHOSPHO1, HTR2A, CANX, NOTO, MSH6, NGFR, ZNF574, PHACTR1, CKMT1B, CFAP47, OR10J1, RNF113A, PPT1, TMEM120B, KCTD18, IFNA1, CYTH1,
EFCAB3, TUBA4A, ATL2, KY, IFT122, CDH17, B4GALNT4, MOAP1, CCDC120, CMPK1, NCOA6, KCNK9, PLXDC1, CORO7-PAM16, TCEAL4, CHRNA6, VBP1, FDFT1, TEP1, HS6ST1, KRT222, DDIT4L, POLG2, ATP2A2, PRRT1,
CACNG8, PGRMC1, DAPK1, COPS2, HLA-DRB1, RTN4, ZNF471, CNIH4, LHB, CKB, EIF1B, RGS9BP, FLVCR2, SLC6A15, GRID2IP, KIF1B, MSTO1, EIF3K, IRAK1BP1, RAB11FIP3, PNMA2, IFI6, PMF1-BGLAP, UQCC2, WIPF2,
DTX3, HNRNPH1, CPLX4, MORC2, MDGA1, APBB1, NEUROD1, PLEKHG4, SPOCK1, ZFYVE28, MPP2, ABL1, ARF4, CLEC18B, PDCD5, CHCHD10, CACNA1A, MAN2C1, ABI1, KIF20B, NAT10, ZNF454, GPATCH11, LRRC34, HSP90AA1,
AMT, IGF2, SYNGR1, NRBF2, CRYL1, ANKRD28, DBNL, DEPDC5, PPP4R1, CPA5, PTPRR, OTUD6B, SLC25A21, POPDC3, HYOU1, CHGA, SEC11C, NDUFV3, ODF2L, UQCRQ, GRSF1, CRB2, RHOC, CCDC92, CCDC62,
ARL5A, GUCD1, ATAD2, ATP6V1A, ERO1B, BCL2L2, RCN1, PLK5, ATP6V1E1, ATP5F1E, DDX10, RBM48, ABHD5, PPP2R3C, NHLRC1, NACA, TLE5, QPCTL, MAP2K5, ADRA1A, TSEN54, NCOR2, PRB4, SSBP3, SNX3,
VASP, ANKH, WDR90, RIPOR1, RPS3, VMA22, MTOR, PSMD4, RNF180, PHLPP1, HILPDA, GLI3, SLC35F1, ZNF688, BMP10, ZSCAN4, MYO15A, AP3B2, PLEKHB2, AKAP8L, IL16, UFL1, PRNP, ZNF708, TMOD2,
SLC18B1, DKK1, MTCL2, IL15, FRMD3, ZIC1, CHCHD2, SLC35G2, RAB10, GSTA4, ATP8B2, CLEC16A, ATP6V1D, RYR2, ZNF442, NRBP2, GNB5, GH1, DMTF1, ZBTB33, RSL1D1, HAPLN2, SLC46A3, ROM1, SMYD4,
PTCHD1, VTN, DPF1, RPL29, ACOT7, SRCIN1, ESPNL, PCDHAC2, MAPK13, CAMK4, TCEAL2, CNTN6, SYT2, NMU, MATCAP2, CFAP20, COPS4, LPL, SYNJ1, WSCD2, FAIM2, HPCAL4, VCP, POMT2, CHD1,
PRKCQ, TRADD, WFDC9, CACNA2D1, TOR1A, NUDT18, DIPK2A, APOD, PRODH, VAMP2, KLHL2, FTH1, IFI27, ZNF521, CCDC136, KLHL35, KIZ, TRAF1, TRIM67, NRG1, TRAK2, OTOR, TRMT9B, DUSP11, ATP6V0E2,
CPLX2, ERCC1, ATP5MG, PRDX5, NANOS1, CBLN1, MEAF6, BEX3, EIF4E3, SMPX, SSX2IP, MRPL13, SNX18, PVALB, ZNF354B, AKAP8, ARK2C, BCL2L2-PABPN1, H4C15, AMPH, ADCYAP1R1, DYNC1LI1, PDZD11, DCTN6, PTGES3,
FNBP1L, FGGY, GRM4, ATF3, SLC6A12, TMEM14A, TMEM179, TANK, CALB2, NDUFS1, GRIA1, HEMK2, TXNDC9, DEF8, PNMA3, NIPBL, NAP1L1, ABHD12, RSRP1, ZCCHC12, CLCN4, RBP7, ESYT3, COLEC12, GJB3,
DDX25, NPM2, DRC11, SYT4, GNG3, PITHD1, PDCD6, RBM25, ANKRD34A, SARAF, SCRN1, CA8, ODAD2, POU1F1, ANGPT2, TLR4, SYNE1, QDPR, SLC25A43, ASB16, ULBP1, NPC1, ZNF567, KCNK10, POLR1D,
CACNG3, DGKZ, ZP2, TMEM220, CNNM4, RAB43, MED13L, PHLDA3, ATP1B3, HAUS3, IFT46, ZNF512, SETD2, NAGK, CCT8, MAOA, QPCT, NTNG2, NAPG, GTF3C6, CTSC, HNRNPA1L2, DAO, SLC16A4, RUVBL1,
SUMO2, MMAA, EIPR1, FSCN2, YPEL4, COX18, ATAD1, MAPK15, TEF, HAGHL, RMP64, AMER2, ZNF28, RAB27A, SLC47A1, NUPR1, PEBP1, ADAM22, USP48, UBE2F, CACNG2, GPR37L1, IGSF1, ZNF684, ILK,
JAML, SH3BP2, KIAA1614, BROX, GFRA3, TXNL4A, BABAM1, EVPL, MAPKAP1, PHKG2, NDUFV1, INKA2, PCDHA4, ZNF593, BICD1, RLF, CFAP221, DPM1, STAU2, MUSK, ZNG1B, NUDT4, VDAC1, ANK3, TRAPPC2L,
MRO, NFU1, GHSR, SSBP2, FOLR2, SF1, THRB, TENT4A, ZNF12, PHF3, MPZ, PYDC1, LETM1, STK35, RPL7A, RPL28, NAF1, NEURL2, PRDX2, POLR3H, TTBK2, TSPAN13, ADGRB3, CPLANE1, GLRA2,
RPLP2, TMEM132B, IFNA13, FIBP, TRAPPC9, PSRC1, RNF25, PPP1CB, RSKR, GPR50, TASOR, MCF2L2, BARHL1, SLC50A1, NUDC, ASIC4, AMER3, ARHGAP22, PDE4C, PEX14, RFX3, ZFP2, SEZ6L2, ANKRD44, ING4,
NDRG4, LRRC14, LMTK1, DOC2A, BTN2A2, AFAP1L2, CNTN1, NSF, RBFOX3, HMGCLL1, TMEM229B, GZF1, LANCL3, PPP1R17, CDKL1, FKBP7, ZNF273, GCSAML, PAX6, KCNMA1, AZIN2, PPP1R7, H1-3, BMPR2, HOMER3,
ZNF365, CFLAR, POLR2G, SAMD14, UNC13C, DIS3L2, ANKS6, C1QC, CCDC117, GPRIN1, ZNF417, MOGAT3, TOE1, SLC16A3, CYB5D1, CCDC159, CAP1, SLC25A23, SPNS1, NCR3LG1, SRFBP1, ST8SIA5, GDF6, CDH18, ZNF565,
OMA1, NUP54, NDRG2, NDUFB1, BBOF1, MALSU1, INSIG2, BEND6, CCSER2, PSMA6, SNRPN, GRB10, ST8SIA3, MGST3, NQO2, NTN1, SUN1, RBM15, PTDSS1, AFF2, RPLP1, SCD, PENK, ZFR, ERBIN,
S1PR1, CDR2, SPRY3, UROS, PHC2, NFKBIA, S100PBP, ZNF846, ZIC4, KLHL23, ALDOC, PRKAR2A, CALB1, RAP1GAP2, HPGDS, ZFYVE21, AVPR1B, NSUN7, NFKBIZ, CLN3, OXCT1, MTCL1, UST, HVCN1, SAMM50,
KRT72, SIRPD, FAM171B, AUP1, TRHR, SLC1A3, OSBPL7, RFLNA, RASGEF1A, MRPS21, TMEM44, EEF1D, POLD2, EDNRA, COQ5, IMMP1L, NDUFA13, SGMS1, ZBTB39, EFS, SCARB2, ZNF584, KRT83, PNPLA6, NSMAF,
GFRA1, CAPRIN2, COX6B1, SCFD1, SCG2, GAS7, APP, LDLRAD3, LRIT3, PPFIA4, TXN2, ARF3, SNRPB2, TMEM182, TRIM52, TMCC2, SLC38A11, NDUFS3, RPS6KL1, PHYHIPL, DPH5, PCDHA12, COX17, CHGB, FGF1,
MAD2L2, KCNJ6, TTLL7, CLIP3, TAF13, NTF3, TMEM222, CYP26B1, CYBC1, GARNL3, PAPLN, GABARAPL2, NOVA1, DOLPP1, ADGRF3, TCEAL7, CCT3, SSR3, CANT1, SNRPE, TMEM9, PPP6C, VARS2, FADS6, TUBA1A,
SCG5, ATXN1, P2RX2, HMG20B, ABR, NREP, ZNF439, GCAT, UBE4B, VN1R1, KCND1, TOM1, RASSF2, SMTNL2, RAB9B, ATOSA, EXOSC3, ZNF638, ASPHD2, RDH12, GHRHR, TARS1, RGN, KLHL8, RAB3A,
EVL, GET3, RPL26L1, FAM174A, PLAGL1, CCNG2, ZC4H2, SLTM, SNAP91, BBOX1, COX10, MUS81, ZNF497, RUNDC3A, SLC4A10, LAMC2, ACOT4, TTYH1, CALCRL, WSB1, AVPI1, FBXO2, MRPL33, MED22, MAPK4,
VPS25, ADCY8, ZNF860, CA10, GSTK1, KNDC1, OGN, CABP1, FGA, FGF5, SLC18A2, CEBPD, SYT15, SNX2, MTUS2, TTYH3, BLVRB, KLF4, C1QTNF3, SFI1, HNMT, CCAR1, DROSHA, CNTN5, SOX14,
KRTAP22-1, GEMIN5, RHBDL3
